# negative regulation of cardiac muscle hypertrophy in response to stress (GO:1903243)

Organism: Mus musculus
Source: miEAA, GO Annotations indirect mature

microRNAs (22):
mmu-miR-1264-3p, mmu-miR-126a-3p, mmu-miR-129-5p, mmu-miR-136-5p, mmu-miR-139-5p, mmu-miR-140-5p, mmu-miR-145a-5p, mmu-miR-146a-5p, mmu-miR-181b-5p, mmu-miR-181c-3p, mmu-miR-23b-3p, mmu-miR-23b-5p, mmu-miR-24-3p, mmu-miR-27a-3p, mmu-miR-27a-5p, mmu-miR-27b-3p, mmu-miR-301b-3p, mmu-miR-324-3p, mmu-miR-486a-5p, mmu-miR-686, mmu-miR-694, mmu-miR-7b-5p
